# developmental and epileptic encephalopathy 105

Organism: Danio rerio
Source: Alliance of Genome Resources disease annotations
Evidence codes: IEA electronic annotation

A developmental and epileptic encephalopathy characterized by onset of seizures and pituitary insufficiency in the first weeks or months of life with profoundly impaired development that has material basis in homozygous or compound heterozygous mutation in the HID1 gene on chromosome 17q25.

Associated genes (2):
- hid1a (HID1 domain containing a): implicated via orthology, IEA based on HID1 (Hsa)
- hid1b (HID1 domain containing b): implicated via orthology, IEA based on HID1 (Hsa)

Identifier: DOID:0070391
Synonyms: DEE105; Developmental and Epileptic Encephalopathy 105 with Hypopituitarism; early infantile epileptic encephalopathy 105
Parent terms: is a autosomal recessive disease; is a developmental and epileptic encephalopathy; is a hypopituitarism
